# Mantle Cell Lymphoma

Organism: Homo sapiens
Source: Enrichr library Elsevier Pathway Collection
Set type: genes taking part in a curated pathway
Resource: http://www.transgene.ru/disease-pathways/

Genes (105):
- HIC1 (HIC ZBTB transcriptional repressor 1)
- FAF1 (Fas associated factor 1)
- ATR (ATR checkpoint kinase)
- MDM2 (MDM2 proto-oncogene)
- TRAF3 (TNF receptor associated factor 3)
- CXCL13 (C-X-C motif chemokine ligand 13)
- GLI2 (GLI family zinc finger 2)
- CASP10 (caspase 10)
- GSK3B (glycogen synthase kinase 3 beta)
- MYC (MYC proto-oncogene, bHLH transcription factor)
- LRP5 (LDL receptor related protein 5)
- ADAM17 (ADAM metallopeptidase domain 17)
- LCK (LCK proto-oncogene, Src family tyrosine kinase)
- LYN (LYN proto-oncogene, Src family tyrosine kinase)
- IL10RA (interleukin 10 receptor subunit alpha)
- CXCR5 (C-X-C motif chemokine receptor 5)
- FRAT1 (FRAT regulator of Wnt signaling pathway 1)
- MIR17HG (miR-17-92a-1 cluster host gene)
- CXCL12 (C-X-C motif chemokine ligand 12)
- CXCR4 (C-X-C motif chemokine receptor 4)
- BCL2L1 (BCL2 like 1)
- MAP3K14 (mitogen-activated protein kinase kinase kinase 14)
- TCF4 (transcription factor 4)
- PRKCB (protein kinase C beta)
- TNFSF13B (TNF superfamily member 13b)
- CCNE1 (cyclin E1)
- FADD (Fas associated via death domain)
- IL6R (interleukin 6 receptor)
- CCND3 (cyclin D3)
- CDK6 (cyclin dependent kinase 6)
- MCL1 (MCL1 apoptosis regulator, BCL2 family member)
- TRAF6 (TNF receptor associated factor 6)
- TRAF2 (TNF receptor associated factor 2)
- CDK2 (cyclin dependent kinase 2)
- PDPK1 (3-phosphoinositide dependent protein kinase 1)
- BMI1 (BMI1 proto-oncogene, polycomb ring finger)
- LEF1 (lymphoid enhancer binding factor 1)
- JAK1 (Janus kinase 1)
- CDKN2A (cyclin dependent kinase inhibitor 2A)
- AXIN1 (axin 1)
- BAD (BCL2 associated agonist of cell death)
- CASP8 (caspase 8)
- GLI1 (GLI family zinc finger 1)
- TP53 (tumor protein p53)
- TNFRSF13C (TNF receptor superfamily member 13C)
- CDKN2C (cyclin dependent kinase inhibitor 2C)
- ATM (ATM serine/threonine kinase)
- STAT3 (signal transducer and activator of transcription 3)
- LRP6 (LDL receptor related protein 6)
- PIK3CA (phosphatidylinositol-4,5-bisphosphate 3-kinase catalytic subunit alpha)
- XIAP (X-linked inhibitor of apoptosis)
- TNFAIP3 (TNF alpha induced protein 3)
- EIF4EBP1 (eukaryotic translation initiation factor 4E binding protein 1)
- CD79A (CD79a molecule)
- SMO (smoothened, frizzled class receptor)
- BCL10 (BCL10 immune signaling adaptor)
- CFLAR (CASP8 and FADD like apoptosis regulator)
- MIR29A (microRNA 29a)
- CD79B (CD79b molecule)
- MAP3K7 (mitogen-activated protein kinase kinase kinase 7)
- IL6 (interleukin 6)
- CCNA2 (cyclin A2)
- BID (BH3 interacting domain death agonist)
- DVL1 (dishevelled segment polarity protein 1)
- AKT1 (AKT serine/threonine kinase 1)
- TNFRSF1A (TNF receptor superfamily member 1A)
- CHEK1 (checkpoint kinase 1)
- BCL2L11 (BCL2 like 11)
- BCL2 (BCL2 apoptosis regulator)
- CHEK2 (checkpoint kinase 2)
- PDCD4 (programmed cell death 4)
- ITPR1 (inositol 1,4,5-trisphosphate receptor type 1)
- SHH (sonic hedgehog signaling molecule)
- CCNE2 (cyclin E2)
- CDKN1B (cyclin dependent kinase inhibitor 1B)
- BTK (Bruton tyrosine kinase)
- CD40LG (CD40 ligand)
- NOTCH1 (notch receptor 1)
- BAX (BCL2 associated X, apoptosis regulator)
- RPS6 (ribosomal protein S6)
- CDK4 (cyclin dependent kinase 4)
- JAG1 (jagged canonical Notch ligand 1)
- TNF (tumor necrosis factor)
- SYK (spleen associated tyrosine kinase)
- CCND2 (cyclin D2)
- RPS6KB1 (ribosomal protein S6 kinase B1)
- NFKBIA (NFKB inhibitor alpha)
- EIF4E (eukaryotic translation initiation factor 4E)
- JAK2 (Janus kinase 2)
- PLCG2 (phospholipase C gamma 2)
- SOCS1 (suppressor of cytokine signaling 1)
- CCND1 (cyclin D1)
- CASP9 (caspase 9)
- PTEN (phosphatase and tensin homolog)
- CTNNB1 (catenin beta 1)
- MALT1 (MALT1 paracaspase)
- CARD11 (caspase recruitment domain family member 11)
- BIRC5 (baculoviral IAP repeat containing 5)
- SIRT1 (sirtuin 1)
- MS4A1 (membrane spanning 4-domains A1)
- IL10 (interleukin 10)
- PIM1 (Pim-1 proto-oncogene, serine/threonine kinase)
- MTOR (mechanistic target of rapamycin kinase)
- RB1 (RB transcriptional corepressor 1)
- CD40 (CD40 molecule)
